Gene set: PMC2810662-gb-2009-10-11-r121-S6.XLSX-Sheet3-SPI1 SPI1
Species: Homo sapiens
Database: Enrichr library Rummagene transcription factors
Study: PMC2810662
Set type: gene sets mined from supplementary tables of open-access papers
Resource: https://rummagene.com/

Genes (40):
- LMO2 (LIM domain only 2)
- JUN (Jun proto-oncogene, AP-1 transcription factor subunit)
- FOXD1 (forkhead box D1)
- ZNF217 (zinc finger protein 217)
- ETS1 (ETS proto-oncogene 1, transcription factor)
- RREB1 (ras responsive element binding protein 1)
- E2F2 (E2F transcription factor 2)
- MCM2 (minichromosome maintenance complex component 2)
- UHRF1 (ubiquitin like with PHD and ring finger domains 1)
- NFYA (nuclear transcription factor Y subunit alpha)
- DDIT3 (DNA damage inducible transcript 3)
- EWSR1 (EWS RNA binding protein 1)
- SPIB (Spi-B transcription factor)
- SOX5 (SRY-box transcription factor 5)
- CEBPG (CCAAT enhancer binding protein gamma)
- BCL2 (BCL2 apoptosis regulator)
- BRCA1 (BRCA1 DNA repair associated)
- MYB (MYB proto-oncogene, transcription factor)
- TCFL5 (transcription factor like 5)
- MAFB (MAF bZIP transcription factor B)
- E2F1 (E2F transcription factor 1)
- GATA2 (GATA binding protein 2)
- EGR2 (early growth response 2)
- ELK1 (ETS transcription factor ELK1)
- BCL6 (BCL6 transcription repressor)
- EGR1 (early growth response 1)
- CBFB (core-binding factor subunit beta)
- FOSB (FosB proto-oncogene, AP-1 transcription factor subunit)
- SPI1 (Spi-1 proto-oncogene)
- NRAS (NRAS proto-oncogene, GTPase)
- FLI1 (Fli-1 proto-oncogene, ETS transcription factor)
- CEBPA (CCAAT enhancer binding protein alpha)
- ID1 (inhibitor of DNA binding 1)
- ETS2 (ETS proto-oncogene 2, transcription factor)
- PPARG (peroxisome proliferator activated receptor gamma)
- FOS (Fos proto-oncogene, AP-1 transcription factor subunit)
- NOTCH1 (notch receptor 1)
- CEBPD (CCAAT enhancer binding protein delta)
- CEBPB (CCAAT enhancer binding protein beta)
- MCM7 (minichromosome maintenance complex component 7)
